# rgs6

Organism: Homo sapiens
Source: Harmonizome dataset GeneRIF Biological Term Annotations
Set type: biological term
Association: gene-biological term associations from literature-supported statements describing functions of genes
Measurement: association by literature curation

regulator of G-protein signaling 6. This gene encodes a member of the RGS (regulator of G protein signaling) family of proteins, which are defined by the presence of a RGS domain that confers the GTPase-activating activity of these proteins toward certain G alpha subunits. This protein also belongs to a subfamily of RGS proteins characterized by the presence of DEP and GGL domains, the latter a G beta 5-interacting domain. The RGS proteins negatively regulate G protein signaling, and may modulate neuronal, cardiovascular, lymphocytic activities, and cancer risk. Many alternatively spliced transcript variants encoding different isoforms with long or short N-terminal domains, complete or incomplete GGL domains, and distinct C-terminal domains, have been described for this gene, however, the full-length nature of some of these variants is not known.[provided by RefSeq, Mar 2011] (NCBI Entrez Gene Database, 9628)

Genes (3):
STMN2, RGS6, DMAP1
